Factor: TP53 (tumor protein p53)
Organism: Homo sapiens
Source: ChIP-Atlas target genes
Method: ChIP-seq peaks within 1 kb of the transcription start site, averaged over public experiments; at most 1,000 genes are listed

Genes ranked by mean peak score (1000):
RPS27L, CDKN1A, DDB2, AEN, MDM2, REV3L, BBC3, RPS19, TRIAP1, DCP1B, PTCHD4, PLK3, PHLDA3, BAX, ZMAT3, TRIM22, PRDM1, PCNA, TNFRSF10B, LIF, PPP4R3A, MTRNR2L2, EDA2R, SPATA18, MTRNR2L8,
SLC12A4, ACTA2, TP53INP1, CCNG1, ZNF56P, MSGN1, SESN1, CCDC30, TAFA2, HSPA4L, E2F7, PHPT1, XPC, LSM3, GPX1, TEPSIN, NDUFAF8, ZBED11, FBXO22, PDE4C, TYMSOS, TYMS, PPM1D, CPEB2, PIDD1,
BLOC1S2, GASK1B, DHRS3, ZNF524, INPP5B, TRAF4, TRIM32, ASTN2, FRMPD2, ZNF561, APOBEC3H, FOSL1, ASCC3, FBXW7, NHLH2, EPS8L2, DEAF1, TNFRSF10C, TNFRSF10D, FCHO2, SAC3D1, XPO5, POLH, GPR87, IER3,
TIGAR, ZNF79, SERTAD1, PMAIP1, GBE1, WDR74, ADRB2, BTG2, EFCAB10, LRP1, GDF15, NME1-NME2, NME1, SRA1, RGPD2, RGPD1, CHMP3, TP53, PGK1, CRPPA, RAD51C, CMBL, PCNP, DRAM1, TP53I3,
PRKAB1, ZNF337, AXL, CYSRT1, WDR43, ICAM4, HNRNPUL1, CEL, EIF3D, PTP4A1, RABGGTA, SESN2, MTA2, SARS1, SERPINB5, TMEM68, RIN1, TRIP6, TGS1, SCRIB, EEF1A1, MARCHF2, H2BC11, H2AC11, SULF2,
LCE1E, PANK1, SNX5, MGME1, CSF1, INKA2, CROT, IZUMO1R, SIRT4, CPSF4, ZNF841, APAF1, IKBIP, PAXBP1, PPP2R3A, GSE1, MBD6, RXRA, CCDC90B, SCN4B, TNFRSF10A, ZNF423, FTL, SYTL1, POLDIP3,
APOD, TMSB10, PHAX, STX16, FDXR, RPS29, ZBTB7B, SERPINE1, DGKZ, UTP15, ANKRA2, RBFOX3, MTF2, SLC25A45, CDC42SE1, CEP120, ZC3H10, KMT2A, TBK1, NUCKS1, AMZ2, MCC, LUC7L2, C12orf57, HRCT1,
AHCY, RNASE7, RGMA, UNK, RPLP1, NUF2, CASC3, RBBP5, POLR2J3, ANKRD65, LOC100129484, TET2, KLHDC7A, GBA1, FLRT2, PEX3, ADAT2, SVIL, LCE1B, DCP1A, TCAIM, MED23, ISCU, TSKU, FBN2,
RNF19B, MRPL44, SF3A3, MRPS23, SSBP1, MUC2, NUP214, NDE1, INTS12, GSTCD, NPAS4, COX16, MTRNR2L10, TNFSF4, SNX16, DPY19L4, GOLIM4, TSLIG3C, MTRNR2L9, TM7SF3, TANC1, PRKX, YJU2, UBB, STX18,
UQCC1, MGAT1, DRG2, TSPAN11, RPS7, FAU, FTH1, TNFAIP8, KANSL3, SMARCD2, TMEM64, IQSEC3, HSPB1, RRM1, DCAF10, USPL1, FRA10AC1, FN1, BTBD10, TMEM242, ZBBX, ZC3HAV1, RHOD, NDUFS7, RPL41,
MFAP3L, AIG1, HMGB1, TRIP4, UBC, TRIM35, PTK2B, INTS5, CSNK1G1, EIF2D, SIGLEC14, CFAP92, MRPS31, ACER2, COX19, RPL21, HEXIM1, C17orf113, NDUFC2-KCTD14, NDUFC2, BRMS1L, KRT15, PSMF1, CYFIP2, UGT2B7,
DSTYK, RPN2, COMMD2, RPL8, MROH8, PLEKHM3, SELENOH, MAP3K12, KLLN, NPNT, HHAT, RPL37, IGFBP7, PAFAH2, STAT3, TTI2, GTF2H2C_2, ITGB3BP, EFCAB7, H4C8, CRYBB2, ZNF76, ACYP2, CLP1, UTP3,
CDK5RAP1, TACO1, PPP6R1, RAB1A, SKI, GTF3C3, DMAP1, KSR1, RNF144B, H1-4, TMEM95, H4C15, H4C14, GNA11, CELF2, PARP2, FRMD6, SMG8, EED, HNRNPH1, RPL6, MFGE8, CACNA1F, CLCA2, HELZ,
TMEM131, ZFP36L1, PRPF6, CD82, SPDYE14, SPDYE10, TPT1, SLC24A1, WDR1, PTEN, INTS14, TNRC6A, GTF2H2C, WDR11, KCNN3, DDX59, F8A3, F8A2, F8A1, H4C13, TNIP3, COL1A1, MGRN1, NOTCH2NLC, ZC3H6,
TBC1D19, GRHL3, ZMPSTE24, WDHD1, SOCS4, ZNF219, SLC33A1, NPIPB5, SMAD3, CMSS1, AURKAIP1, DDX18, KRT8, C17orf75, B4GALT7, C2CD5, GTF2H2, WDR36, SLC44A1, PSMA6, TMA16, H2AB3, H2AB2, H2AB1, AP3S2,
ISYNA1, NPIPB12, GPD1L, IFT56, NDUFAF1, CTNNB1, ACADL, STX6, PCBP2, RAD54L2, NPIPB3, NDUFS3, KBTBD4, SMIM23, DDX41, ZNF286A, SCAND1, CCDC59, EIF1AD, BANF1, RETSAT, S100A2, ELAC2, BNIP1, HSPE1-MOB4,
HSPE1, HSPD1, NPIPB8, FXYD2, TSFM, ZNF430, F8, PLTP, USP30, ZNF335, SAR1B, PFN1, TMBIM1, KLHL12, SLA2, ILF2, FAM227B, DTWD1, DOCK8, TMEM41A, CTHRC1, STAT6, ZBTB45, H1-2, RPL27,
AAR2, FAM185A, RPL38, IFITM3, CTNNBL1, MR1, EIF4A1, MRPL21, IGHMBP2, ZNF25, IL34, IST1, SYT1, PSMD3, KCNJ12, EIF3F, APOBEC3C, OPA1, MOB4, TOR1AIP1, BMS1, BAIAP2L2, CXCR2, NSFL1C, CPLX2,
GREB1, RBM28, SNRPB2, ZSCAN10, MRPL1, MITD1, ZNF3, SULT6B1, CEBPZOS, SLC35A3, COPS7B, DHX8, NPIPB4, RPS20, VTA1, NMBR, SNRPC, FZD1, CFLAR, TCOF1, FRS2, WDR70, KCTD1, DNAI3, NPIPB6,
GMCL1, ELMOD1, EIF5AL1, PSMB6, MNAT1, TUT1, TEFM, ABLIM1, RTN4, SENP6, ARFGEF2, LCN15, MTIF2, GALK2, RPL5, COQ8A, MT2A, RBM45, ZNG1E, RALGAPB, ATP2B4, MRPL3, PARL, DDX1, ARAP1,
ZMYM3, AURKA, CSTF1, ZNF451, CCDC88A, PRDM5, SEC61A1, UCHL5, RO60, SRSF11, SPHK2, RPL18, SDHAF3, COPS2, TMEM101, CLTC, U2SURP, LRRC37A3, SRSF7, NPIPB9, NR1H3, ACP2, ETNK1, H4C11, AP2A1,
H4C3, NUP107, SLC12A9, SLC3A2, RBSN, RBL1, MIF, UQCRHL, EIF2B3, ABCB6, TOP3B, ZNF341, WWP1, H3-5, KDM1A, CSTA, CALM1, ZNF408, ZBTB4, ARHGAP1, ALG10, LRRC40, GOSR2, ANXA4, NFE2L2,
FOXJ3, AJUBA, PPP5D1P, CALM3, DNAJB4, CGGBP1, RDH14, COL1A2, RWDD1, TATDN3, NSL1, KIAA1586, HRAS, MIMS2, ZNG1C, MRPL39, SUPT7L, SLC4A1AP, LRPAP1, TPM2, HUS1, RBM25, SMAD5, SEMA3F, SFN,
ZSWIM9, LIG1, IGDCC4, ALG10B, RINT1, ZNF37A, ZCCHC4, PSMD9, HPD, SAMD10, SDC1, NOTCH2NLA, DNAJC25-GNG10, DNAJC25, ZNF398, TVP23B, SCNM1, LYSMD1, RBBP8NL, PRMT9, BCL10, SRFBP1, FRG1, CCDC34, PALB2,
DCTN5, SZRD1, POLG, MTRNR2L6, WDFY2, GNAS, ADD3, ELF1, MTERF1, SEMA3B, ATP5MC2, ATR, EIF2S2, PPP4R3B, ZNF165, RPS26, NOTCH2, POLR3B, CHST14, REXO4, CCDC146, H4C12, LDHA, ALKBH3, MMP2,
ZER1, URGCP, UBE2D4, FAM228B, NAT10, TMEM222, COIL, CYP4F11, LRP6, CES2, LTA4H, CIAO2B, AQR, CCNC, PABPC3, PABPC1, HIBCH, SOX5, NUP54, TGFBRAP1, LSG1, POLR2A, LNPEP, IPO4, XKR7,
POU3F1, CYCS, SMIM15, INO80B, MARCHF8, NCEH1, SLC39A13, S100PBP, SEC22B, NBPF1, ATF3, ARL14EP, VPS29, RAD9B, ZNG1F, NDUFAF5, ESF1, CCDC107, SLC4A11, EYS, SF3B6, MRPL16, TP53RK, PTCD1, SUGCT,
MPLKIP, PMVK, GORASP2, DUS1L, TRUB2, COQ4, ZNF609, SRP68, SEM1, RAB5IF, BEND7, TSC1, PPIP5K2, GIN1, MAD1L1, GLS2, HSD17B7, FAM240C, CFAP418, IFTAP, SNX17, EIF2B4, RPS8, LRRC59, TEX14,
NFU1, KCNIP4, TSEN15, SNX2, NR1H2, COL6A1, POLR3E, CAVIN1, ZFP57, YARS1, NEK10, ARHGEF1, PRDX1, MYH7B, GSS, NPIPB11, UQCC6, SNRPB, TOR1A, COASY, TRAK1, PLAC8, MAN2C1, DCLRE1B, AP4B1,
BRWD1, DR1, EPRS1, RBM18, MRRF, NOL11, FAN1, RAPH1, TAF3, LRP10, KRTAP9-6, GFI1B, ZBTB20, KMT2D, NMNAT1, LZIC, USP17L5, USP17L30, USP17L29, USP17L28, USP17L27, USP17L26, USP17L25, USP17L24, ZSCAN25,
CALM2, INO80C, KBTBD6, FLOT1, MGST3, TIGD1, EIF4E2, COPS4, CCAR2, COPS8, POMZP3, DYNC2I1, PRKD2, GSTA4, NOPCHAP1, MRPL48, KAT6A, ATAD2, VIRMA, TTC4, COPS7A, NOL7, NOTCH2NLB, RUVBL1, ETV7,
MSL2, ATG7, MRPS35, METTL9, MED4, MKRN2, RPL26, YAP1, DYNC2H1, FAM133B, ORC4, ACBD5, PLEKHA8, YBX1, ZNF425, RANBP2, PERP, TRMT61B, ANKRD40, SPRYD4, KLHL20, RPS6KA1, EXD2, RRP15, RAD52,
COMMD1, TSLIG3B, NUTF2, CENPT, KBTBD7, GTF2A2, SLC39A3, SF3B5, ADK, GARS1, EIF4A2, ANAPC5, NEURL4, RAPGEF2, CGRRF1, UGGT1, PSMA1, FITM2, TMEM248, CFAP69, ARL6IP1, SEPTIN9, SH2B1, SCAF11, RNASEH1,
ITFG2, MEMO1, GPR137, GRPEL2, H2BC12, H2AC12, ZFP91, RPL22, NCOA7, ZNF383, ZNF350, CIPC, HLCS, BBS1, ZCCHC3, RMND1, DCPH1, PRRG2, NOSIP, GTF2F2, PA2G4, SNRNP200, VWCE, ELAVL2, LRP2BP,
SYT7, CCDC77, EPS8, ALLC, CCNL1, IRF9, CHLSN, GTF2B, MTBP, MRPL13, INPP1, EIF3E, PRPF18, S100A6, LSM5, KRR1, RTEL1, CHD1L, DOCK2, BRF2, H4C2, SFXN5, KDM3A, SLX9, NADSYN1,
TMF1, RTL8A, CCDC174, GTPBP10, SLC25A32, DCAF13, PPM1A, DHRS2, RTTN, ATXN2L, PGAP1, NUP153, RIOK3, TMEM167B, MAPK1IP1L, CDIP1, PDCD6, NBN, LMNA, SLC25A21, CAV1, LMAN2, COX7A2, GNB2, DPP9,
EPHB4, FMC1-LUC7L2, MPHOSPH10, MCEE, FMC1, ADCK5, KPLCE, CELF1, PDAP1, BUD31, HNRNPD, ATP5MF-PTCD1, ATP5MF, GFM1, BCL9, SNAPC5, SH3BGRL3, PFKM, TDP2, ACOT13, RPS3A, KDELR1, PPIB, TPM3, MRPS18C,
HELQ, ADIRF, SECISBP2L, RGL1, ERAP1, RHOC, ATP5MJ, MLH1, EPM2AIP1, SEC13, ZFYVE16, BRIX1, NFAT5, PAIP2, NIP7, COG8, TUBGCP3, OSCAR, NDUFA3, ANKRD36, SEC14L1, CSNK1A1, ZSCAN9, DYRK4, NOP16,
HIGD2A, SOD2, MSANTD3, MRPL58, MRPL45, ARPC5, TDG, PLA2G7, ANKRD37, EXOC2, RPS6, ZSCAN4, HNRNPA1L2, GINS1, TOB2, BIRC3, VPS28, PIGL, NINJ1, USP15, LONP2, ABCC11, MRPL40, HIRA, CELSR3,
KCTD5, TIA1, LINGO1, H2BC10, TRIB1, PRMT5, WDPCP, MDH1, DSCAML1, ZNFX1, NCOA3, FETUB, PIKFYVE, OTUD7B, RAB18, NFX1, LPXN, SLC9C2, GTF2H4, INTS4, PSMD6, POLR1F, NUP42, SDHA, MRPS33
